Gene set: rb1cc1
Species: Danio rerio
Database: FishEnrichr library GO Biological Process 2018
Set type: genes annotated to a Gene Ontology biological process

Genes (53):
- tgfb3 (transforming growth factor, beta 3)
- pdgfab (platelet-derived growth factor alpha polypeptide b)
- flt4 (fms related receptor tyrosine kinase 4)
- tgfb5 (transforming growth factor, beta 5)
- fgfr1a (fibroblast growth factor receptor 1a)
- inhbb (inhibin subunit beta B)
- lft1 (lefty1)
- erbb2 (erb-b2 receptor tyrosine kinase 2)
- ccnl1b (cyclin L1b)
- ephb2a (eph receptor B2a)
- gper1 (G protein-coupled estrogen receptor 1)
- gdf2 (growth differentiation factor 2)
- kita (KIT proto-oncogene, receptor tyrosine kinase a)
- ndr1 (nodal-related 1)
- ccnt2b (cyclin T2b)
- mrnip (MRN complex interacting protein)
- LOC101885590 (bone morphogenetic protein 7)
- gh1 (growth hormone 1)
- LOC100329520 (inhibin beta B chain)
- vegfab (vascular endothelial growth factor Ab)
- gdf7 (growth differentiation factor 7)
- pdgfc (platelet derived growth factor c)
- flt3 (fms related receptor tyrosine kinase 3)
- bmp6 (bone morphogenetic protein 6)
- fgfr2 (fibroblast growth factor receptor 2)
- gdf5 (growth differentiation factor 5)
- tgfb2 (transforming growth factor, beta 2)
- lepr (leptin receptor)
- ccnt1 (cyclin T1)
- pdgfbb (platelet derived growth factor subunit Bb)
- bmp2b (bone morphogenetic protein 2b)
- fgfr4 (fibroblast growth factor receptor 4)
- vegfaa (vascular endothelial growth factor Aa)
- bmp2a (bone morphogenetic protein 2a)
- pdgfba (platelet derived growth factor subunit Ba)
- ephb2b (eph receptor B2b)
- ek1 (eph-like kinase 1)
- ndr2 (nodal-related 2)
- gdf3 (growth differentiation factor 3)
- kdr (kinase insert domain receptor (a type III receptor tyrosine kinase))
- lft2 (lefty2)
- ccnl1a (cyclin L1a)
- si:ch73-40a2
- mst1rb (macrophage stimulating 1 receptor b)
- ccnt2a (cyclin T2a)
- flt1 (fms related receptor tyrosine kinase 1)
- fgfr1b (fibroblast growth factor receptor 1b)
- pdgfaa (platelet-derived growth factor alpha polypeptide a)
- gdf9 (growth differentiation factor 9)
- fgfr3 (fibroblast growth factor receptor 3)
- tyro3 (TYRO3 protein tyrosine kinase)
- mst1ra (macrophage stimulating 1 receptor a)
- kitb (KIT proto-oncogene, receptor tyrosine kinase b)
